decreased phosphatidate cytidylyltransferase activity
Schizosaccharomyces pombe, PomBase single-locus phenotype annotations

A molecular function phenotype in which the observed rate of phosphatidate cytidylyltransferase activity is decreased.

Identifier: FYPO:0007763
Synonyms: decreased CDP-diacylglycerol synthase activity; reduced CDP-diacylglycerol synthase activity; reduced phosphatidate cytidylyltransferase activity
Parent terms: is a abnormal phosphatidate cytidylyltransferase activity

Genes whose perturbation gives this phenotype (1):
- bbl1 (phosphatidate cytidylyltransferase): bbl1-9 (amino_acid_mutation, Not assayed or wild type, Enzyme assay data) PMID:25318672
